Organism: Homo sapiens
Source: Rat Genome Database disease ontology annotations
Evidence codes: EXP inferred from experiment; HEP high-throughput expression pattern; IAGP association of genotype and phenotype; IEP expression pattern

Genes annotated directly (18):
- BATF3 (basic leucine zipper ATF-like transcription factor 3): EXP from CTD PMID:25642632
- CCDC88B (coiled-coil and HOOK domain protein 88B): EXP from CTD PMID:25642632
- CD8A (CD8 subunit alpha): exacerbates, HEP PMID:31784594
- CHIT1 (chitinase 1): IEP PMID:26635870
- CXCL8 (C-X-C motif chemokine ligand 8): severity, IAGP PMID:30303246
- FLG (filaggrin): IAGP PMID:33047146
- HLA-DRB1 (major histocompatibility complex, class II, DR beta 1): IAGP PMID:19698125 | susceptibility, IAGP PMID:20003324
- IL17A (interleukin 17A): IEP PMID:28875310 | severity, IEP PMID:22641009
- IL17F (interleukin 17F): IAGP PMID:24164796; IEP PMID:22847545; IEP PMID:28875310
- IL23R (interleukin 23 receptor): EXP from CTD PMID:22019778
- LTA (lymphotoxin alpha): EXP from CTD PMID:17353895 | susceptibility, IAGP from OMIM
- NOD2 (nucleotide binding oligomerization domain containing 2): IAGP from ClinVar; IAGP PMID:20350193
- RAB32 (RAB32, member RAS oncogene family): EXP from CTD PMID:22019778
- SLC11A1 (solute carrier family 11 member 1): EXP from CTD PMID:16597321; IAGP PMID:10608779 | susceptibility, IAGP PMID:15755200
- TLR1 (toll like receptor 1): EXP from CTD; IAGP from ClinVar; IAGP from OMIM; 1 more | susceptibility, IAGP PMID:17548585
- TLR2 (toll like receptor 2): EXP from CTD; IAGP from ClinVar; IAGP PMID:18177245 | susceptibility, IAGP from OMIM
- TNF (tumor necrosis factor): susceptibility, IAGP PMID:20650301
- TNFSF8 (TNF superfamily member 8): EXP from CTD PMID:25320285

Genes annotated directly: IAGP from ClinVar (8):
CCDC122, LACC1, LRRK2, MRC1, PARL, RIPK2, TLR6, TNFSF15

Further genes annotated to more specific terms (9):
- C3 (complement C3)
- CD163 (CD163 molecule)
- CFB (complement factor B)
- GGT1 (gamma-glutamyltransferase 1)
- HLA-DQA1 (major histocompatibility complex, class II, DQ alpha 1)
- IL27 (interleukin 27)
- MBL2 (mannose binding lectin 2)
- TAP2 (transporter 2, ATP binding cassette subfamily B member)
- VDR (vitamin D receptor)

Disease: leprosy
A primary bacterial infectious disease that results in infection located in superficial peripheral nerves, located in skin, located in mucous membranes of the upper respiratory tract, located in anterior chamber of the eyes, or located in testes, has material basis in Mycobacterium leprae, which is transmitted by aerosol spread from infected nasal secretions to exposed nasal and oral mucosa. The infection has symptom skin lesions, has symptom sensory loss, has symptom motor loss and has symptom eye damage.
Identifier: DOID:1024
Synonyms: Hansen's disease; Hansen disease; Leprosies; TLR1-RELATED CONDITION
Parent terms: is a primary bacterial infectious disease; is a testicular disease; is a eye disease; is a peripheral nervous system disease; is a Mycobacterium Infections; is a upper respiratory tract disease
Child terms with annotated genes: lepromatous leprosy (8); Paucibacillary Leprosy (4); Multibacillary Leprosy (4)
